Organism: Homo sapiens
Source: miEAA, miRTarBase mature

microRNAs (4):
- hsa-miR-125b-5p
- hsa-miR-191-5p
- hsa-miR-25-3p
- hsa-miR-34a-5p

microRNA set: ACSS1
